HP_ABSENT_EYEBROW
Homo sapiens, MSigDB 2026.2.Hs, Human Phenotype Ontology

Absent eyebrow. Absence of the eyebrow. [https://orcid.org/0000-0002-0736-9199]

Exact source: HP:0002223

Members (40):
RAG1, GJA1, AXIN2, RNU12, PKP1, FRAS1, DCLRE1C, ODC1, POLR3A, HOXC13, HR, TWIST2, ANAPC1, CDH3, ZMPSTE24, UROS, SOX18, JUP, GJB6, EDARADD, UBE3B, LMNA, CWC27, SMARCA2, TTC7A,
RECQL4, MAP2K1, MBTPS2, RIPK4, SPINK5, BRAF, PI4KA, DSP, KRT85, EDA, KRAS, MAP2K2, ALX1, RAG2, LTV1
